peptidoglycan transport (GO:0015835)
Mus musculus, miEAA, GO Annotations indirect mature

microRNAs (6):
mmu-miR-24-3p mmu-miR-362-5p mmu-let-7b-5p mmu-miR-875-5p mmu-miR-149-5p mmu-miR-875-3p
